Transcription factor: ZNF507 (zinc finger protein 507)
Species: Homo sapiens
Database: ChEA3 tissue library, liver
Content: genes co-expressed with the factor in samples of this tissue

Co-expressed genes (300):
UBN2, BRAF, BLTP1, NIPBL, BAZ2B, CHD9, RICTOR, COX5BP3, ASXL2, INO80D, BDP1, EPC2, RBM33, ANKRD17, TRIM33, VPS13B, UBR3, PHF3, STRN, NCOA2, NFAT5, ALMS1, PUM2, SETD2, MKRN5P,
GJA1P1, RPL35P3, RPL7P14, PCM1, TPM3P7, ATAD2B, RNF169, RP11-536C10.3, USF3, PHB1P6, VPS13A, VPS54, SHPRH, AFF1, MED13, AKAP9, KCTD9P5, ZZZ3, LATS1, TTC21B, AC104058.1, SMC5, UTRN, RIF1, SMARCE1P1,
HMGN1P12, YBX1P8, KMT2C, RP11-329J18.4, BNIP3P27, AC004945.1, NF1, RAPGEF6, MAGI3, PARD3B, QSER1, COBLL1, USP34, CNOT6L, BRWD1, TBCK, ZNF621, GOLGB1, CCDC144A, VCPIP1, OTUD4, MARF1, HSPD1P11, KRIT1, SYNJ1,
NANOGP4, AC079807.3, BIRC6, RPL23AP90, PHC3, DICER1, FNIP1, ROCK2, BRWD3, PIKFYVE, ATXN7, PGAP1, DMXL1, TAS2R30, OR1L6, AFG2A, RP11-759A9.2, GTF3AP5, SETP21, PRP4K, TAS2R39, RABEP1, MKLN1, BICRAL, RP11-50D9.4,
REV1, RP11-144C15.1, RP4-669B10.6, MTHFD2P6, NAA25, FIGN, AC012066.1, KANSL1L, AC013410.1, RP11-274B21.1, CCDC144BP, RBM12B, RP11-50B3.1, DDX3P2, WDFY3, CTC-471F3.5, RP11-107C10.1, ALDH7A1P2, RP11-792A8.1, RPL6P2, ENPP7P12, TNRC6A, SDHDP2, IFNWP15, RIMKLBP1,
ZKSCAN8, FER, CTD-2535L24.2, ZFHX4, HYDIN2, MTCO1P1, YTHDC2, AC009303.3, SCAF8, RPL23AP29, TPT1P8, POLHP1, MTCO1P30, RPL23AP35, PPATP1, RP11-674I16.1, CTD-2553L13.7, GIGYF2, APC, RP11-47I22.4, NIP7P2, BACH1, PTAR1, RP11-525G12.1, SPCS2P3,
AC017028.1, RB1CC1, RP11-109M19.4, RP11-476C8.2, USP37, MORC3, RP11-546M4.1, RPS3P7, AC007386.3, DYRK1A, CTA-313A17.2, CTBP2P7, AC018442.1, AC007041.2, FAM228B, SPDYE4, AC006960.5, MAP3K2, HMGN1P8, PPP2R2DP1, RPS20P1, WDR35, CCT7P2, ZNF417, SENP6,
CTAGE12P, RP11-520B13.8, ICE2, POU2F1, CPEB4, ZNF594, AC008565.1, SCAF11, THAP12P4, RP11-393N21.1, RP11-174O3.4, VIRMA, HMGN1P28, XRN1, CLDN24, MON2, ZFC3H1, TET2, DMTF1, ERBIN, TAS2R13, HIPK1, LTN1, MDN1, RP11-290L7.3,
PCF11, OR2AE1, RP11-443F16.1, ZBTB44, RPS2P44, LNPEP, TET3, RANBP2, RP11-142I2.1, GS1-124K5.2, OR7E128P, TMEM252, TNKS, UBR2, ZNF776, CREBBP, RP11-159H10.1, SH3D19, CTD-2007H13.1, AC073150.6, MRTFB, RP11-307E17.9, CTC-559E9.9, CDC42BPA, CLASP2,
VDAC1P13, PAXIP1, TRIP12, ZNF510, ANKAR, ZNF84, MTCO1P31, CHD1, DOP1A, RBBP6, PSMC1P9, SMARCAD1, CCDC88A, RP11-731D1.3, ZNF782, LRBA, CNOT1, CDK13, SPATA31H1, ZBTB10, REV3L, NHLRC2, SETP12, ANAPC1, RP11-188C12.2,
SNX13, ATM, MED13L, CCNT2, MTREX, ZNF780B, CARF, AC006355.3, RP11-102M11.1, CCP110, TSGA10, CEP120, KIDINS220, AC005042.2, MORF4L1P5, TRMT13, RP11-263I1.1, ICE1, AC026348.1, ITPR2, NUP153, MBD5, OR5AW1P, AFF4, TIGD1,
ZNF704, PURB, ZNF407, LIN54, RP11-203I2.2, AC138645.2, BAZ1B, FABP5P5, GAB1, USP32, TAS2R43, GAPDHP47, RP11-392O18.2, PANK3, AC009948.7, VPS13C, RP11-995C19.2, ARID2, RP11-109L13.5, ZNF233, ELK4, GPR52, DDX6, ZCCHC14, RC3H1
